# TBP-class protein binding (GO:0017025)

Organism: Caenorhabditis elegans
Source: WormEnrichr library GO Molecular Function AutoRIF Predicted zscore
Set type: genes predicted for the term from their co-expression with genes already linked to it

Genes (200):
T10B5.4, F54E4.3, sdn-1, snf-1, vab-3, F46H5.4, nhl-3, ncx-3, alr-1, ptp-3, jmjd-3.1, F57G12.1, C17H11.6, myrf-2, smp-1, magi-1, tbx-2, epn-1, nlr-1, ceh-6, mapk-15, daf-1, ceh-58, sto-4, gpb-1,
lgl-1, T28D6.4, atf-2, miz-1, C05E11.3, egl-30, ehs-1, T10D4.6, C02B10.3, R03H10.2, din-1, unc-84, ced-11, dlg-1, wnk-1, jac-1, kal-1, C34F6.9, ajm-1, Y97E10AR.1, F11D5.1, efn-4, cbp-1, vab-1, gap-2,
ZK484.3, arrd-4, eva-1, set-20, plx-2, sad-1, unc-26, gogo-1, pros-1, R04E5.8, C33D9.6, rho-1, ceh-20, crb-1, ebax-1, cst-1, dip-2, pha-4, ddr-2, atf-6, egl-27, set-16, gei-4, zfp-1, C29H12.6,
F53B3.5, F53B3.3, epc-1, nhr-20, unc-73, W06H8.6, C06B8.7, shn-1, M01B2.10, W03G11.4, flcn-1, F52G3.1, nra-3, somi-1, pat-9, pqn-41, Y52B11A.4, Y64G10A.7, mbk-2, unc-70, snx-27, lsy-12, ztf-6, daf-19, lin-17,
let-526, csk-1, igcm-3, sup-37, Y54G2A.26, lin-66, scd-1, ldb-1, hpk-1, sor-1, F57A8.1, tol-1, magu-2, zag-1, nex-4, M02E1.1, dpy-21, bet-2, sax-3, B0198.3, mig-15, syd-9, skr-21, dyf-7, ten-1,
apl-1, hlb-1, rpi-2, F33G12.6, F47G4.4, cls-3, zoo-1, K09F5.6, alg-1, elks-1, dgn-1, attf-4, nhr-1, grk-1, gldi-4, lrch-1, scpl-3, C35E7.4, mig-38, chd-7, fmil-1, lit-1, cnt-2, madd-2, ttx-1,
afd-1, elt-6, ptp-1, F38B6.6, rgs-1, lin-59, ncam-1, sup-12, mec-8, Y119C1B.10, baz-2, sop-2, K10C3.4, F14B4.1, syg-2, lin-26, C16H3.3, ZK287.1, set-19, cam-1, T09B4.5, cgef-1, ftt-2, dpy-27, ttyh-1,
dep-1, syd-2, tsp-17, mab-20, toca-1, kin-20, coh-1, grdn-1, agr-1, dsh-1, apb-1, mig-10, F26F12.3, cdh-9, lron-11, pac-1, syd-1, bed-2, Y67D8C.9, hmr-1, F20C5.6, egl-46, spc-1, nsy-1, cey-1
